Organism: Gallus gallus
Source: miEAA, miRBase Cluster precursor

microRNAs (4):
gga-mir-200a, gga-mir-429, gga-mir-6680, gga-mir-200b

microRNA set: chr21 2589432 2632796
